# positive regulation of tolerance induction to self antigen

Organism: Homo sapiens
Source: Gene Ontology annotations
Aspect: biological process
Evidence codes: ISS sequence or structural similarity

Any process that activates or increases the frequency, rate, or extent of tolerance induction to self antigen.

Genes annotated directly (1):
- TGFBR2 (transforming growth factor beta receptor 2): involved in, ISS

Identifier: GO:0002651
Synonyms: up regulation of tolerance induction to self antigen; up-regulation of tolerance induction to self antigen; upregulation of tolerance induction to self antigen
Parent terms: is a positive regulation of tolerance induction; is a regulation of tolerance induction to self antigen
Regulates: positively regulates tolerance induction to self antigen
